Organism: Mus musculus
Source: Alliance of Genome Resources curated wild-type expression
Aspect: anatomical structure

Genes expressed here (22):
- Tube1 (tubulin, epsilon 1): (TS20, immunohistochemistry) PMID:24307298
- Sox1 (SRY (sex determining region Y)-box 1): (TS20, immunohistochemistry) PMID:17306631; (TS20, knock-in reporter) PMID:17306631
- Pax6 (paired box 6): (TS20, immunohistochemistry) PMID:17306631; (TS20, RNA in situ) PMID:18385072; 1 more
- Gja1 (gap junction protein, alpha 1): (TS20, immunohistochemistry) PMID:1315676
- Cdh1 (cadherin 1): (TS20, immunohistochemistry) PMID:17140559; (TS20, immunohistochemistry) PMID:24307298
- Sumo1 (small ubiquitin-like modifier 1): (TS19, immunohistochemistry) PMID:24706897
- Ctsb (cathepsin B): (TS20, RNA in situ) PMID:21648018
- Sp1 (trans-acting transcription factor 1): (TS19, immunohistochemistry) PMID:24706897
- Pcna (proliferating cell nuclear antigen): (TS20, immunohistochemistry) PMID:40521682
- Fzd7 (frizzled class receptor 7): (TS19, RNA in situ) PMID:18364260
- Tlr7 (toll-like receptor 7): (TS20, immunohistochemistry) PMID:40521682
- Sumo3 (small ubiquitin-like modifier 3): (TS19, immunohistochemistry) PMID:24706897
- Foxe3 (forkhead box E3): (TS20, RNA in situ) PMID:10890982; (TS20, immunohistochemistry) PMID:24307298; 1 more
- Sumo2 (small ubiquitin-like modifier 2): (TS19, immunohistochemistry) PMID:24706897
- Cnn3 (calponin 3, acidic): (TS20, immunohistochemistry) PMID:31992794
- Hes5 (hes family bHLH transcription factor 5): (TS20, RNA in situ) PMID:28675662
- Sipa1l3 (signal-induced proliferation-associated 1 like 3): (TS20, RNA in situ) PMID:26231217
- Gad2 (glutamic acid decarboxylase 2): (TS20, immunohistochemistry) PMID:17969168
- Edn1 (endothelin 1): (TS20, RNA in situ) PMID:8575440
- Cdkn1c (cyclin dependent kinase inhibitor 1C): (TS19, RNA in situ) PMID:10446277
- Sfrp2 (secreted frizzled-related protein 2): (TS20, RNA in situ) PMID:9853965
- Gad1 (glutamate decarboxylase 1): (TS20, immunohistochemistry) PMID:17969168

Structure: lens vesicle anterior epithelium
Identifier: EMAPA:17304
Parent terms: part of lens vesicle epithelium
